Organism: Homo sapiens
Source: Harmonizome dataset HMDB Metabolites of Enzymes
Set type: metabolite
Association: protein-metabolite associations by manual literature curation
Measurement: association by literature curation

Genes (39):
LBP, PLEKHA8P1, PIGZ, GBA2, PIGA, NPC2, PIGL, PIGS, PIGV, GLTP, PIGY, PIGB, CD1A, GBGT1, PIGG, GLTPD2, GM2A, PIGM, CD1E, PLEKHA8, PIGW, CD1D, GPAA1, PIGT, PIGQ,
CPTP, PIGO, PIGU, PIGX, CD1B, PIGC, PIGN, PIGK, PIGP, B3GALT5, PIGF, B3GNT5, CD1C, PIGH

Gene set: Ganglioside GT1b (d18:1/26:0)
Link: http://www.hmdb.ca/metabolites/HMDB11990
